Relations of Homo sapiens SH2B3 in MSigDB transcription factor motif sets, through Pathway Commons

SH2B3 has its expression controlled by ATF2; ESRRA; ETS2; GATA1; HLF; IRF1; LMO2; MAZ; NFIL3; PAX5; REL; RELA; REPIN1; STAT1; STAT2; STAT4; STAT5A; STAT6; TEAD1; TFAP4; ZEB1.